Transcription factor: IRF3 (interferon regulatory factor 3)
Species: Homo sapiens
Database: ChEA3 tissue library, liver
Content: genes co-expressed with the factor in samples of this tissue

Co-expressed genes (300):
WBP1, TRIM41, TEPSIN, USF1, C12orf57, C19orf44, SUGP1, PPP1R12C, RECQL5, ANKRD13D, GIGYF1, TRO, INO80E, ARHGEF40, PCED1A, CLASRP, HDAC10, KAT2A, PRPF3, U2AF1L4, SPPL2B, NEK8, DDX39B, PUS1, HOOK2,
INTS11, PHB2, NOP58, SH2B1, GGA1, PTOV1, RP11-701H24.9, UCKL1, CNTROB, MIB2, ING5, PCNX2, ZBTB17, MAGED4, XAB2, PLA2G4B, AKAP8L, NOP53, RANBP1, TBC1D17, KXD1, STX4, CXXC1, LTB4R, CUL9,
ARHGAP44, DBP, ENGASE, TJAP1, ZRSR2, TAF15, TIMM50, INO80B, ZNF133, SCNN1D, DMAP1, TUBGCP6, NOP56, GBP1P1, SRRT, PIDD1, ADCY9, RP11-540D14.8, STAT6, DHX34, RP11-43P5.1, SMARCC2, RPS2P45, RAD52, CLK2,
SYMPK, PRKD2, UST, CACNA1A, ATG4B, HEXD, EML3, DNAJB12, RBM14-RBM4, RPL3, TAFAZZIN, VAMP2, CELF5, ZMIZ2, PML, INPP5E, BRF1, SNHG32, TSC2, ABCB5, BLTP3A, LLNLF-187D8.1, RPL28, RP11-358L22.2, KMT5C,
YJU2B, FIZ1, CSF2RA, RP11-93O17.2, IP6K2, MZF1, HAUS5, RNASEH2B, ZNF414, RNF207, SNRNP70, ANO8, SLC12A9, PRR14, RPL32, ADRB1, ANKS3, CTDSP1, TRIML2, HMGN1P14, SFI1, FBRS, CDKL1, FAAP100, ZNF688,
FAAP20, ENKD1, CAPN10, ZFTRAF1, CSKMT, CCDC154, RP11-112L18.1, UBAP2, NPEPL1, AC093838.4, ZNF784, ZACN, PLA2G6, RNPEPL1, AC004386.4, ZNF692, AGAP3, AKAP8, RPL23A, SYT14, CDC42SE1, BICRA, CCDC9, RXRB, TYK2,
RGL2, OGFR, ZNF444, PPM1N, MYOG, CD3G, CBLIF, LRRC45, RP5-994D16.11, PPP1R37, KAT8, ABCF3, RNF31, PCSK4, FAM110D, DAZAP1, PABPN1, RFX1, RHOT2, LZTR1, D2HGDH, FASTKD4, ACAP3, OR7E55P, AUP1,
WASH6P, CDK5RAP3, ZNF76, RANBP3, QTRT1, CCDC61, ZNF517, TRMT2A, ZNF513, MTHFD2P1, MED15, SAFB2, CROCC, TNFRSF14, KLHL30, ZNF66, TFPT, HINT3, PPIL2, WASH2P, IDUA, IFFO1, TTLL3, RP11-820K3.2, GPR85,
TELO2, ZBTB48, UBTFL9, RTEL1, ANKZF1, WDR74, TOX4, TMUB2, TIAL1, CNOT3, E4F1, RMND5B, LY6G5B, SGSM2, LENG8, OR7E148P, BRAT1, CIRBP, H4C2, COPS7B, GNL3, TUT1, TRIM72, RP11-154D6.2, ZNF335,
GRIA4, MRPL37P1, NISCH, DNAJB5P1, LRRC37A, SH3GLB2, TRIM56, TRMT1, DCLRE1C, GLI4, SH3GL1P3, TPCN1, RBCK1, TLE5, TNFRSF25, STK36, CRTC1, MBD6, MORC2, RTKN, PPIL6, PLXNB1, STX10, CRIPAK, STK11IP,
RPGRIP1, KIFC2, RPS11, LPIN3, NUTM2HP, CYP2T3P, TAF1C, DGCR8, GSDMD, REXO1, ZC3H3, INAFM1, PCDHB1, DCAF15, BCL2L12, GPS1, LEMD2, LTBP3, PILRB, CRTC2, ALS2CL, MBD3, DENND4B, POLRMT, RPL17,
SCAND3, RNF44, FHIP2B, GCM1, C1orf159, CCAR1, EFR3B, EIF4A2, PABPC1L, MAN2C1, ZNF276, IL11RA, MAB21L1, EPN1, DCUN1D3, KB-1592A4.16, TMEM8B, PQBP1, KRI1, CDK11A, RTEL1-TNFRSF6B, BCDIN3D, ATAD3B, MUS81, RP5-928E24.4
